Organism: Homo sapiens
Source: Gene Ontology annotations
Aspect: molecular function
Evidence codes: IDA direct assay; ISS sequence or structural similarity

Genes annotated directly (3):
- SLC2A3 (solute carrier family 2 member 3): enables, IDA (occurs in plasma membrane) PMID:8457197
- SLC5A1 (solute carrier family 5 member 1): enables, ISS (has input D-galactose)
- SLC2A2 (solute carrier family 2 member 2): enables, IDA PMID:8457197

Further genes annotated to more specific terms (1):
SLC45A1

GO term: galactose transmembrane transporter activity
Enables the transfer of galactose from one side of a membrane to the other. D-galactose is widely distributed in combined form in plants, animals and microorganisms as a constituent of oligo- and polysaccharides; it also occurs in galactolipids and as its glucoside in lactose and melibiose.
Identifier: GO:0005354
Parent terms: is a hexose transmembrane transporter activity
Child terms with annotated genes: galactose:sodium symporter activity (1); galactose:proton symporter activity (1)
